# acetyltransferase activity

Organism: Aspergillus nidulans FGSC A4
Source: Gene Ontology annotations
Aspect: molecular function
Evidence codes: IEA electronic annotation

Catalysis of the transfer of an acetyl group to an acceptor molecule.

Genes annotated directly: enables, IEA (40):
- ANIA_00626 (protein ngn22)
- ANIA_00743 (protein ngn7)
- ANIA_00969 (protein ngn17)
- ANIA_01328 (peptide alpha-N-acetyltransferase complex A subunit ARD1)
- ANIA_01360 (protein ngn19)
- ANIA_01402 (uncharacterized protein)
- ANIA_01621 (protein ngn8)
- ANIA_02102 (protein ngn2)
- ANIA_02294 (Elongator subunit ELP3)
- ANIA_02479 (protein ngn16)
- ANIA_02745 (peptide alpha-N-acetyltransferase complex B subunit NAT3)
- ANIA_02870 (protein ngn15)
- ANIA_03162 (protein ngn4)
- ANIA_03344 (protein ngn27)
- ANIA_03419 (sugar O-acetyltransferase)
- ANIA_03825 (N-terminal L-serine N(alpha)-acetyltransferase NatD)
- ANIA_03879 (protein spt10)
- ANIA_04993 (peptide alpha-N-acetyltransferase MAK3)
- ANIA_05053 (GNAT family N-acetyltransferase)
- ANIA_05420 (uncharacterized protein)
- ANIA_05866 (polyamine acetyltransferase)
- ANIA_06393 (sugar O-acetyltransferase)
- ANIA_06836 (sugar O-acetyltransferase)
- ANIA_07171 (protein ngn13)
- ANIA_07374 (protein ngn5)
- ANIA_07944 (protein ngn3)
- ANIA_08005 (protein ngn9)
- ANIA_08373 (protein ngn11)
- ANIA_08539 (protein ngn26)
- ANIA_08604 (GNAT family N-acetyltransferase)
- ANIA_09204 (protein ngn6)
- ANIA_09493 (protein ngn12)
- ANIA_10234 (GNAT family N-acetyltransferase)
- ANIA_10238 (GNAT family N-acetyltransferase)
- ANIA_10723 (arylamine N-acetyltransferase family protein)
- ANIA_11043 (GNAT family N-acetyltransferase)
- ANIA_11077 (sugar O-acetyltransferase)
- argEF (bifunctional acetylglutamate kinase/N-acetyl-gamma-glutamyl-phosphate reductase)
- gcnE (histone acetyltransferase GCN5)
- gup1 (glucosamine 6-phosphate N-acetyltransferase)

Further genes annotated to more specific terms (38):
- ANIA_01504 (acetyltransferase SAS4-like domain-containing protein)
- ANIA_10512 (thiolase family protein)
- hat1 (histone acetyltransferase catalytic subunit HAT1)
- ANIA_05878 (putative peroxisomal 3-ketoacyl-coA thiolase (Kat1))
- ANIA_03071 (histone acetyltransferase nmy2)
- ANIA_10336 (ESCO family N-acetyltransferase)
- stcK
- ANIA_05640 (protein nmy1)
- ANIA_10478 (uncharacterized protein)
- ANIA_07873 (tetrafunctional fatty acid synthase subunit atnM)
- ANIA_01059 (carnitine O-acetyltransferase facC)
- ANIA_08749 (uncharacterized protein)
- erg10B (acetyl-CoA C-acetyltransferase)
- ANIA_05946 (uncharacterized protein)
- ANIA_05599 (putative glycerol-3-phosphate acyltransferase Sct1)
- metE
- ANIA_03907 (histone acetyltransferase)
- ANIA_10447 (choline/carnitine O-acyltransferase)
- ANIA_01416 (putative beta-N-acetylglucosaminidase)
- pkiC
- ANIA_03828 (uncharacterized protein)
- ANIA_06411 (protein ngn28)
- ANIA_06279 (carnitine O-acetyltransferase acuJ)
- ANIA_00247 (ribosome biosynthesis protein KRE33)
- cysA
- ANIA_04353 (putative sterol carrier protein)
- ANIA_05698 (thiolase family protein)
- ANIA_05345 (uncharacterized protein)
- ANIA_01840 (uncharacterized protein)
- ANIA_06708 (dihydrolipoyllysine-residue acetyltransferase pdhA)
- esa1
- ANIA_09408 (tetrafunctional fatty acid synthase subunit FAS1)
- ANIA_08807 (H3 histone acetyltransferase RTT109)
- ANIA_05853 (uncharacterized protein)
- ANIA_05093 (uncharacterized protein)
- ANIA_05646 (3-ketoacyl-coA thiolase peroxisomal A precursor)
- ANIA_06555 (putative hydrolase, alpha/beta fold family)
- pbsA

Identifier: GO:0016407
Synonyms: acetylase activity
Parent terms: is a acyltransferase activity, transferring groups other than amino-acyl groups
Child terms with annotated genes: N-acetyltransferase activity (29); O-acetyltransferase activity (7); S-acetyltransferase activity (5); C-acetyltransferase activity (8); tRNA uridine(34) acetyltransferase activity (1)
